Organism: Homo sapiens
Source: miEAA, NPInter precursor

microRNAs (1):
hsa-mir-30c-1

microRNA set: PRKACB
